dol-P-Man:Man(8)GlcNAc(2)-PP-Dol alpha-1,2-mannosyltransferase activity
Rattus norvegicus, Gene Ontology annotations

Catalysis of the reaction: an alpha-D-Man-(1->2)-alpha-D-Man-(1->2)-alpha-D-Man-(1->3)-[alpha-D-Man-(1->2)-alpha-D-Man-(1->3)-[alpha-D-Man-(1->6)]-alpha-D-Man-(1->6)]-beta-D-Man-(1->4)-beta-D-GlcNAc-(1->4)-alpha-D-GlcNAc-diphospho-di-trans,poly-cis-dolichol + a di-trans,poly-cis-dolichyl beta-D-mannosyl phosphate = an alpha-D-Man-(1->2)-alpha-D-Man-(1->2)-alpha-D-Man-(1->3)-[alpha-D-Man-(1->2)-alpha-D-Man-(1->3)-[alpha-D-Man-(1->2)-alpha-D-Man-(1->6)]-alpha-D-Man-(1->6)]-beta-D-Man-(1->4)-beta-D-GlcNAc-(1->4)-alpha-D-GlcNAc-diphospho-di-trans,poly-cis-dolichol + a di-trans,poly-cis-dolichyl phosphate + H+.

Identifier: GO:0052918
Parent terms: is a alpha-1,2-mannosyltransferase activity; is a GlcNAc(2)-PP-Dol mannosyltransferase activity
Aspect: molecular function
Evidence codes: ISO sequence orthology

Genes annotated directly (1):
- Alg9 (ALG9, alpha-1,2-mannosyltransferase): enables, ISO
